# GOCC_RNAI_EFFECTOR_COMPLEX

Organism: Mus musculus
Source: MSigDB 2026.2.Mm, GO cellular component

RNAi effector complex

Members (319):
2010103J01Rik 6720427I07Rik Ago1 Ago2 Ago3 Ago4 Dcp2 Ddx6 Dhx9 Dicer1 Eif4e Gm13648 Gm2044 Gm20732 Limd1 Lincmd1 Lncppara Mir100 Mir101a Mir101b Mir103-1 Mir103-2 Mir105 Mir106a Mir106b
Mir107 Mir10a Mir10b Mir122 Mir1249 Mir124a-1 Mir124a-2 Mir124a-3 Mir1251 Mir125a Mir125b-1 Mir125b-2 Mir126a Mir126b Mir127 Mir128-1 Mir128-2 Mir129-1 Mir129-2 Mir1306 Mir130a Mir132 Mir133a-1 Mir133a-2 Mir133b
Mir134 Mir135a-1 Mir135a-2 Mir135b Mir136 Mir137 Mir138-1 Mir138-2 Mir139 Mir140 Mir141 Mir142 Mir142b Mir143 Mir144 Mir145a Mir146 Mir146b Mir147 Mir148a Mir148b Mir149 Mir150 Mir152 Mir153
Mir154 Mir155 Mir15a Mir15b Mir16-1 Mir16-2 Mir17 Mir17hg Mir18 Mir181a-1 Mir181a-1hg Mir181a-2 Mir181b-1 Mir181b-2 Mir181c Mir183 Mir184 Mir185 Mir186 Mir187 Mir18b Mir190a Mir190b Mir191 Mir1912
Mir192 Mir194-1 Mir194-2 Mir195a Mir196a-1 Mir196a-2 Mir196b Mir1981 Mir199a-1 Mir199a-2 Mir199b Mir19a Mir19b-1 Mir19b-2 Mir1a-1 Mir1a-2 Mir1b Mir200a Mir200b Mir200c Mir202 Mir203 Mir204 Mir205 Mir206
Mir20a Mir20b Mir210 Mir211 Mir212 Mir214 Mir215 Mir216a Mir216b Mir217 Mir218-1 Mir218-2 Mir219a-1 Mir219a-2 Mir21a Mir22 Mir221 Mir222 Mir223 Mir224 Mir22hg Mir23a Mir23b Mir24-1 Mir24-2
Mir25 Mir26a-1 Mir26a-2 Mir26b Mir27a Mir27b Mir28a Mir296 Mir298 Mir299a Mir29a Mir29b-1 Mir29b-2 Mir29c Mir300 Mir302a Mir302b Mir302c Mir302d Mir30a Mir30b Mir30c-1 Mir30c-2 Mir30d Mir30e
Mir3107 Mir32 Mir320 Mir322 Mir323 Mir324 Mir326 Mir328 Mir33 Mir330 Mir331 Mir335 Mir337 Mir338 Mir339 Mir342 Mir345 Mir346 Mir3473b Mir34c Mir350 Mir361 Mir362 Mir365-1 Mir365-2
Mir367 Mir369 Mir370 Mir374b Mir374c Mir375 Mir377 Mir381 Mir382 Mir383 Mir3968 Mir409 Mir410 Mir423 Mir425 Mir429 Mir431 Mir433 Mir434 Mir448 Mir450-1 Mir450-2 Mir450b Mir451a Mir451b
Mir452 Mir455 Mir466d Mir466g Mir466h Mir466m Mir467a-1 Mir467e Mir471 Mir484 Mir486 Mir487b Mir488 Mir489 Mir490 Mir491 Mir494 Mir495 Mir496a Mir497 Mir497b Mir499 Mir500 Mir501 Mir503
Mir504 Mir505 Mir5099 Mir5100 Mir5106 Mir5128 Mir532 Mir539 Mir540 Mir541 Mir542 Mir544 Mir551b Mir582 Mir592 Mir598 Mir615 Mir652 Mir653 Mir665 Mir669c Mir669f Mir669o Mir671 Mir673
Mir674 Mir675 Mir676 Mir7-1 Mir7-2 Mir708 Mir711 Mir744 Mir761 Mir764 Mir770 Mir7b Mir873a Mir874 Mir876 Mir877 Mir879 Mir9-1 Mir9-2 Mir9-3 Mir92-1 Mir92-2 Mir93 Mir96 Mir98
Mir99a Mir99b Mir9b-1 Mirlet7a-1 Mirlet7a-2 Mirlet7b Mirlet7c-1 Mirlet7c-2 Mirlet7d Mirlet7e Mirlet7f-1 Mirlet7f-2 Mirlet7g Mirlet7i Prkra Snd1 Tarbp2 Tnrc6a Xpo5

Exact source: GO:0031332
